Gene list: Beckwith-Wiedemann Syndrome
Species: Homo sapiens
Database: Harmonizome dataset DisGeNET Gene-Disease Associations
Description: A syndrome characterized by overgrowth (macrosomia), an increased risk of childhood cancer and congenital malformations. (Human Disease Ontology, DOID_5572)
Link: https://www.disgenet.org/browser/0/1/0/C0004903
Set type: disease
Association: gene-disease associations curated from genetic association studies
Measurement: genetic association by data aggregation from genome-wide association and other genetic association studies

Genes (95):
ABCC8, AFP, AMER1, APC, ASAH1, ATAD5, C11orf21, CALCA, CBS, CD48, CD81, CDKN1C, CEND1, CIB2, CMTR1, CORO1A, CTCF, DDX11, DIO3, DLK1, DNMT1, ELN, GNAS, GPC3, GRB10,
GTF2I, GTF2IRD1, HIC1, HRAS, IFT46, IGF1, IGF1R, IGF2, IGF2R, IL33R, INS-IGF2, KCNJ11, KCNQ1, LGALS1, LMO1, LOC102724560, LOC105371045, MAT1A, MTHFR, MYOD1, NLRP2, NLRP7, NRAS, NSD1, PALB2,
PAX6, PGAP2, PHPT1, PIK3CA, PLAGL1, PLXNA2, POU5F1, PTH, RASSF7, S100A8, SGCE, SLC67A1, SMAD3, SMS, SMUG1, SNRPN, SOX2, SOX3, SPTBN1, TBL2, TBPL1, TERT, TFPI, TGM1, TP53,
TRPM1, TRPM5, TYRP1, UROD, VPS51, WDR20, WEE1, WT1, ZACN, ZDBF2, ZFP57, ZNF143, ZNF214, ZNF215, ZNF436, ZNF44, ZNF501, ZNF569, ZNF629, ZNF763
